Organism: Caenorhabditis elegans
Source: WormBase phenotype annotations

Genes whose perturbation gives this phenotype (33):
- asd-2 (K Homology domain-containing protein;RNA-binding protein asd-2): (RNAi) WBPaper00041641
- cbp-1 (Protein cbp-1): (RNAi) WBPaper00003050
- cct-4 (T-complex protein 1 subunit delta): (RNAi) WBPaper00033449
- cct-6 (T-complex protein 1 subunit zeta): (RNAi) WBPaper00033449
- cdk-1 (Cyclin-dependent kinase 1): (allele) WBPaper00026975
- dpy-19 (C-mannosyltransferase dpy-19): (allele) WBPaper00004437
- eri-5 (Protein kinase domain-containing protein;Tudor domain-containing protein): (allele) WBPaper00061881
- F21H12.11: (allele) WBPaper00041558
- fbf-1 (Fem-3 mRNA-binding factor 1): (allele) WBPaper00041558
- H12I13.7: (allele) WBPaper00041558
- ifg-1 (MIF4G domain-containing protein): (RNAi) WBPaper00031847
- mep-1 (MOG interacting and ectopic P-granules protein 1): (RNAi) WBPaper00028985
- mes-2 (Histone-lysine N-methyltransferase mes-2): (RNAi) WBPaper00040176
- met-1 (Histone-lysine N-methyltransferase): (RNAi) WBPaper00040176
- met-2 (Histone-lysine N-methyltransferase met-2): (RNAi) WBPaper00040176
- mex-3 (Growth-regulating factor;K Homology domain-containing protein): (RNAi) WBPaper00005160
- mex-6 (Zinc finger protein mex-6): (RNAi) WBPaper00005160
- par-3 (PDZ domain-containing protein;Partitioning defective protein 3): (RNAi) WBPaper00005160
- pas-4 (Proteasome subunit alpha type-7): (RNAi) WBPaper00031416
- pbs-2 (Proteasome subunit beta): (RNAi) WBPaper00031416
- pgl-1 (Guanyl-specific ribonuclease pgl-1): (allele) WBPaper00041558
- pha-4 (Defective pharyngeal development protein 4): (RNAi) WBPaper00029058
- pry-1 (Axin-like protein pry-1): (allele) WBPaper00003383
- R10E11.13 (ncRNA): (RNAi) WBPaper00003050
- R12E2.17 (ncRNA): (RNAi) WBPaper00031416
- rpn-8 (26S proteasome non-ATPase regulatory subunit 7): (RNAi) WBPaper00031416
- spn-4 (RRM domain-containing protein): (RNAi) WBPaper00005160
- unc-40 (Netrin receptor unc-40): (allele) WBPaper00004437
- unc-73 (CRAL-TRIO domain-containing protein;DH domain-containing protein;Rho guanine nucleotide exchange factor 26;Triple functional domain protein): (allele) WBPaper00004437
- wrm-1 (Armadillo repeat-containing protein wrm-1): (RNAi) WBPaper00002871
- xnd-1 (X chromosome NonDisjunction factor): (allele) WBPaper00048566
- Y38F2AR.24: (allele) WBPaper00061881
- Y38F2AR.28: (allele) WBPaper00061881

Phenotype: ectopic expression antibody
Any variation that results in the detection of protein expression in cells/tissues through antibody staining, that is otherwise not observed in control animals.
Identifier: WBPhenotype:0001404
Parent terms: is a antibody staining variant
